# platelet formation

Organism: Mus musculus
Source: Gene Ontology annotations
Aspect: biological process
Evidence codes: IBA biological aspect of ancestor; IEA electronic annotation; IGI genetic interaction; IMP mutant phenotype; ISO sequence orthology; ISS sequence or structural similarity

The process in which platelets bud from long processes extended by megakaryocytes.

Genes annotated directly (22):
- Gata1 (GATA binding protein 1): acts upstream of or within, IMP PMID:9233806 | involved in, IEA; ISO
- Ep300 (E1A binding protein p300): acts upstream of or within, IGI with Mpl PMID:18684867; IMP PMID:18684867
- Mfap2 (microfibrillar-associated protein 2): acts upstream of or within, IMP PMID:18281502
- Actn1 (actinin, alpha 1): involved in, IEA; ISO
- Cib1 (calcium and integrin binding 1): involved in, IMP PMID:22128142
- Zfpm1 (zinc finger protein, multitype 1): involved in, IEA; ISO
- Ptpn11 (protein tyrosine phosphatase, non-receptor type 11): acts upstream of or within, IGI with Mpig6b PMID:23509158; IGI with Ptpn6 PMID:23509158 | involved in, IEA
- Zfp385a (zinc finger protein 385A): acts upstream of or within, IMP PMID:11927637
- Tubb1 (tubulin, beta 1 class VI): involved in, IMP PMID:30446499
- Tpm4 (tropomyosin 4): involved in, IMP PMID:28134622; ISS; IEA; ISO
- Mpl (Mpl proto-oncogene, thrombopoietin receptor): acts upstream of or within, IGI with Ep300 PMID:18684867 | involved in, IBA
- Myh9 (myosin, heavy polypeptide 9, non-muscle): involved in, ISS; IEA; ISO
- Mpig6b (megakaryocyte and platelet inhibitory receptor G6b): acts upstream of or within, IGI with Clec1b PMID:23112346; IMP PMID:23112346; IGI with Ptpn6 PMID:23509158; IGI with Ptpn11 PMID:23509158 | involved in, IBA
- Tal1 (T cell acute lymphocytic leukemia 1): acts upstream of or within, IMP (occurs in blood) PMID:16763211
- Clec1b (C-type lectin domain family 1, member b): acts upstream of or within, IGI with Gp6 PMID:23112346 | involved in, IBA
- Ptprj (protein tyrosine phosphatase receptor type J): involved in, ISS; ISO
- Ptpn6 (protein tyrosine phosphatase, non-receptor type 6): acts upstream of or within, IGI with Mpig6b PMID:23509158; IGI with Ptpn11 PMID:23509158 | involved in, IEA
- Wdr1 (WD repeat domain 1): involved in, IMP PMID:17515402
- Nbeal2 (neurobeachin-like 2): involved in, ISS; IBA; ISO
- Srf (serum response factor): acts upstream of or within, IMP PMID:20525922; IMP PMID:20709909
- Mef2c (myocyte enhancer factor 2C): involved in, IMP PMID:19211936
- Vps33a (VPS33A CORVET/HOPS core subunit): acts upstream of or within, IMP PMID:12538872

Identifier: GO:0030220
Synonyms: platelet extrusion
Parent terms: is a myeloid cell differentiation; is a anatomical structure formation involved in morphogenesis; part of platelet morphogenesis
